# positive regulation of thiamine biosynthetic process

Organism: Schizosaccharomyces pombe
Source: Gene Ontology annotations
Aspect: biological process
Evidence codes: EXP inferred from experiment; IMP mutant phenotype

Any process that increases the frequency, rate or extent of the chemical reactions and pathways resulting in the formation of thiamine.

Genes annotated directly (2):
- thi1 (DNA-binding transcription factor Thi1): involved in, IMP PMID:16874521
- thi5 (DNA-binding transcription factor Thi5): involved in, EXP PMID:16874521

Identifier: GO:0090180
Synonyms: positive regulation of thiamin biosynthetic process
Parent terms: is a positive regulation of vitamin metabolic process; is a regulation of thiamine biosynthetic process; is a positive regulation of alcohol biosynthetic process
Regulates: positively regulates thiamine biosynthetic process
